Organism: Mus musculus
Source: SMPDB, Enrichment Map gene sets
Note: members projected from human orthologs

Genes (21):
Acat2, Cyp51, Dhcr24, Ebp, Fdft1, Fdps, Ggps1, Hmgcr, Hsd17b7, Idi1, Lipa, Lss, Msmo1, Mvd, Mvk, Nsdhl, Pmvk, Sc5d, Soat1, Sqle, Tm7sf2

Pathway: Mevalonic Aciduria
Identifier: SMP0000510
